Organism: Drosophila melanogaster
Source: FlyEnrichr library GO Biological Process GeneRIF Predicted zscore
Set type: genes predicted for the term from their co-expression with genes already linked to it

Genes (87):
Rme-8 Men Bruce Itpr Tep4 CDase Dscam1 Dhc64C bchs Plp Ack Sik3 Ide Apc Dcr-1 Ten-m Pvf2 Sara Uggt Ire1 Gale Sap-r shn gammaCOP Sos
poe kay Pcf11 htt Tango1 pigs l(2)gd1 scrib dl ap gig Chc Hnf4 cora PAPLA1 Dys tud Tig Opa1 yata Kdm2 crc trio Mbs mop
Esyt2 Pvr SCAR Lpin spg shot beta-Spec Atg2 Patronin Als2 subdued par-1 Stat92E Xbp1 Rbcn-3A cher RhoGEF2 IP3K2 kst Slik Pi3K59F mbc Csk mib1 garz
tefu LanB1 unc-5 LKRSDH rhea ATP8B Vps13 Apoltp kto alpha-Spec Wnk Idgf3

Set: fatty acid homeostasis (GO:0055089)
